Organism: Homo sapiens
Source: Enrichr library GO Molecular Function 2026
Set type: genes annotated to a Gene Ontology molecular function
Resource: http://www.geneontology.org/

Genes (208):
ABCA1, ABI2, AFDN, AKAP13, ALS2, ALS2CL, ANKFY1, ANKRD27, AP1G1, AP3M1, ARFIP2, ARHGAP1, ARHGDIB, ARHGEF16, ARHGEF2, ATP6AP1, BICD1, BICD2, BICDL1, BIRC5, BRAF, BRK1, C15orf62, C9orf72, CAV1,
CCDC186, CDC42EP1, CDC42EP2, CDC42EP3, CDC42EP4, CDC42EP5, CDKL5, CHM, CHML, CIB1, CIMAP3, CYFIP1, CYRIB, DAPK3, DENND10, DENND5A, DENND5B, DEPDC5, DMXL2, DNM1L, DOCK1, DOCK2, DOCK3, DOCK4, DOCK5,
DOCK7, DVL3, EHBP1, EHBP1L1, EHD1, EPS8, ERC1, EVI5, EVI5L, EXOC2, EXOC5, EXOC8, EXPH5, FGD1, FGD2, FGD3, FGD4, FGD5, FGD6, FLNA, FMNL1, GAPVD1, GARRE1, GCC1, GCC2,
GGA1, GGA2, GGA3, GIT1, GIT2, GOLGA4, GOLGA5, HACE1, HPS4, HPS6, IFT20, IPO5, IPO7, IPO8, IQGAP1, IQGAP2, KIF3A, KIF3B, KNTC1, LRRK2, LSM2, LZTR1, MAPKAP1, MICALL1, MICALL2,
MLPH, MTSS2, MYCBP2, MYO1C, MYO5A, MYO5B, MYO9B, NCKAP1, NDRG1, NGFR, NOX1, NOXA1, NPC1L1, NUTF2, OCRL, ODF2, PAK1, PAK2, PARD6A, PDE6D, PEX5, PEX5L, PICALM, PIH1D2, PKN1,
PLCE1, PLEKHA8, PLEKHG1, PLEKHG2, PLEKHG3, PPP6R1, RAB11FIP3, RAB11FIP4, RAB29, RAB34, RAB3GAP1, RAB3GAP2, RAB8A, RABGAP1, RABGAP1L, RABGEF1, RABGGTA, RABGGTB, RAF1, RALBP1, RANBP1, RANBP2, RANBP3, RANBP9, RANGAP1,
RANGRF, RAP1GAP, RAPGEF4, RAPGEF6, RCC1, RCC2, RGP1, RGPD8, RHOBTB3, RHOH, RIC1, RILP, RILPL1, RILPL2, RIMS1, RIN1, RIN2, RIN3, RINL, RNF152, RNF41, RPTOR, RTKN, RUSC2, SGSM1,
SGSM2, SGSM3, SH3BP4, SIKE1, SOD1, SORL1, SPHK2, SRGAP2, STRN3, TBC1D20, TBC1D21, TBC1D30, TBC1D7, TMEM127, TNFAIP1, TNPO3, TRIOBP, TRIP11, TSC2, ULK1, UNC13B, UNC13D, USP33, USP6NL, VPS39,
VPS9D1, WAS, WASF1, WDR44, WHAMM, XPO4, XPO5, YBX3

Gene set: Small GTPase Binding (GO:0031267)
